Gene list: notum morphogenesis (GO:0048802)
Species: Drosophila melanogaster
Database: FlyEnrichr library GO Biological Process GeneRIF Predicted zscore
Set type: genes predicted for the term from their co-expression with genes already linked to it

Genes (93):
- 18w (18 wheeler)
- ab (abrupt)
- Antp (Antennapedia)
- ara (araucan)
- bou (boudin)
- bowl (brother of odd with entrails limited)
- Btk (Bruton tyrosine kinase)
- Cad99C (Cadherin 99C)
- CBP (sarcoplasmic calcium-binding protein)
- Cep135 (Centrosomal protein 135kDa)
- ci (cubitus interruptus)
- crb (crumbs)
- CtBP (C-terminal Binding Protein)
- Dcp-1 (Death caspase-1)
- Delta (delta)
- Dlish (Dachs ligand with SH3s)
- Dll (Distal-less)
- dlp (dally-like)
- Doc1 (Dorsocross1)
- Doc2 (Dorsocross2)
- Doc3 (Dorsocross3)
- dpp (decapentaplegic)
- drl (derailed)
- ds (dachsous)
- ec (echinus)
- ed (echinoid)
- Egfr (Epidermal growth factor receptor)
- emc (extra macrochaetae)
- en (engrailed)
- Eph (Eph receptor tyrosine kinase)
- esn (espinas)
- exd (extradenticle)
- eyg (eyegone)
- Fas3 (Fasciclin 3)
- fj (four-jointed)
- ft (fat)
- fz (frizzled)
- fz2 (frizzled 2)
- Gli (Gliotactin)
- grh (grainy head)
- grn (grain)
- hbs (hibris)
- heph (hephaestus)
- hh (hedgehog)
- hid (head involution defective)
- hth (homothorax)
- ihog (interference hedgehog)
- Inx2 (Innexin 2)
- Inx3 (Innexin 3)
- jing (jing)
- kkv (krotzkopf verkehrt)
- knk (knickkopf)
- Lac (Lachesin)
- mav (maverick)
- mid (midline)
- mirr (mirror)
- mth (methuselah)
- N (Notch)
- NetA (Netrin-A)
- nkd (naked cuticle)
- nmo (nemo)
- noc (no ocelli)
- Nrg (Neuroglian)
- Nrx-IV (Neurexin IV)
- nub (nubbin)
- numb (numb)
- ogre (optic ganglion reduced)
- PlexB (Plexin B)
- pon (partner of numb)
- Psi (P-element somatic inhibitor)
- ptc (patched)
- pzg (putzig)
- robo2 (roundabout 2)
- rols (rolling pebbles)
- rump (rumpelstiltskin)
- salm (spalt major)
- sas (stranded at second)
- sdk (sidekick)
- Sema2b (Semaphorin 2b)
- Ser (Serrate)
- shg (shotgun)
- sinu (sinuous)
- TBPH (TAR DNA-binding protein-43 homolog)
- tkv (thickveins)
- tld (tolloid)
- Toll-7 (Toll-7)
- Tollo (tollo)
- trn (tartan)
- uif (uninflatable)
- vari (varicose)
- wg (wingless)
- wls (wntless)
- Wnt5 (Wnt oncogene analog 5)
